Turdus merula: curated Gene Ontology annotations
Source: UniProt-GOA
Evidence codes: ISS sequence or structural similarity

protein homodimerization activity (molecular function, GO:0042803)
- CRYAB (Alpha-crystallin B chain): enables, ISS
